# TIGD4 (tigger transposable element derived 4)

Organism: Homo sapiens
Source: ChEA3 tissue library, all tissues
Content: genes co-expressed with the factor in samples of this tissue

Co-expressed genes (299):
RP5-966M1.7, LAMTOR3, LHFPL1, LRRC18, CNN3, SOX6, SLC45A1, RAD17P2, AC027612.4, WSB1, ST6GALNAC5, AKAP10, UQCRBP1, BTF3L4P1, RP5-874C20.7, SULT1C4, MMD2, RP11-322E11.1, PON2, FBXL18, TSPAN6, SRP9, TSPAN3, RP11-403P14.1, RP4-635A23.4,
RCN2, HMGN3, RP11-307P22.1, RP11-533F5.2, NLGN1, HNRNPA1P52, RO60, FAM171B, RP11-378J18.10, RPL12P6, SEPTIN7, ARMS2, RFX3, AC024060.1, FOXF2, MOXD1, SLIT2, HMGCS1, BTBD17, SEPTIN11, SLITRK2, IGDCC4, CCDC82, KCNG2, PFN2,
MEGF10, FZD3, RP11-341D18.5, AC010132.11, SPAG16, GPM6B, SLC22A12, RP11-597A11.4, SLC35F1, SRP14, RP11-737O24.3, RP11-539G18.1, FAR2P1, MISO1, SPMAP1, TSBP1, NCAN, GCSH, RPL23AP23, RBMX, PP2D1, ABHD4, MAGED2, PAFAH1B2, CDH2,
MORF4L1, EVX2, TET1, ZNF286A, RP11-331F4.1, ZNF730, RP13-824C8.2, VEPH1, ANKFN1, ZNF883, ATP5MC2P1, EIF2S3B, CDO1, TEX56P, HS6ST2, TBC1D26, COG7, CHD7, HNRNPA3P12, HEPN1, HSPE1P13, VPS54, ZNF253, SLC2A1, MAGED1,
TIA1, HNRNPA1P50, HNRNPA1P61, HDAC9, GSTA4, IFT81, C6orf118, RP11-20I23.3, RP11-468O2.1, MTND2P16, RP3-363L9.1, MBIP, AC011530.4, CCND2, CFAP91, HNRNPA1P39, RFX4, RBM4B, SPCS2, HMGB1, KRT18P63, ZNF670, BBS10, MAGED4B, GPR20,
KPNA6, LHFPL6, MAK, RP11-220I1.4, MRPL42, COX8C, MTMR2, RP11-579O24.1, PPIL1, HNRNPA1P38, ENOPH1, CTD-2301A4.3, ORC3, HNRNPCP7, SUMO2, HIBCH, C3orf70, RP11-566K19.9, NRM, MSMO1, HNRNPA1, FGD4, ARL6IP1P3, ELOVL2, TCTN2,
C9orf72, ARL6IP1, EFCAB6, RNASEH1P2, SNRPE, AGAP13P, TMCO5B, NSUN3, YWHAQ, GET1, OR7E104P, SLC1A3, RP11-781E19.1, PCDHB2, SCRG1, EFCAB10, NLGN3, CLNS1A, CALM2, RP11-242D8.2, NUDT11, SPATA31C1, GABRG1, STMN1, RP11-74E24.2,
LINC01347, DNAJC24, PSPHP1, ZFP82, CBX5, NHSL1, MAGED4, ST6GALNAC3, PTBP2, FSBP, HDHD2, SUV39H2, TMEM167A, DYNC2LI1, UBE2E3, GOLGA6B, RP11-395C3.1, TMSB15A, FGF13, MED21, GRAMD1C, DCTN6, LDHB, ZNF569, METTL14,
CRISPLD1, AASS, RPL19P13, MTRNR2L12, BRD7P2, PTPRZ1, SLC16A14, ZNF474, COMMD10, SEH1L, NPPC, FKBP3, RP11-329A14.1, ANKRD45, CTC-260E6.2, IDI1, TBC1D7, PNMA1, SRPK2, ATP1A2, RP4-738P11.3, BDH2, MAPK1IP1L, RPGRIP1L, SKP1,
LIX1, AC139085.2, WDR17, CABS1, PAXBP1, MTPAP, AC005154.8, GJB7, NAALAD2, SPIN3, LCORL, EIF4E, LRRC4C, MLF1, UBE2W, PCNX4, SEPTIN4, TRMT5, DPH3, DLEU7, RP11-522B15.6, WDR54, LRTM3, SUMO2P17, DNAAF19,
RGS22, ZNF714, TRPC1, HERC2P9, HTR1E, CLDN12, UBE2D1, TBC1D3G, ATAD2B, GTF2IP12, COL9A1, WNK3, RP11-15J10.9, RP11-501C14.7, SLC2A12, PAAF1, RAB8B, AC012513.4, PLCZ1, PAQR8, DNALI1, ZFAND6, EVX1, UFSP2, HNRNPA3P7,
HACD3, TBC1D3F, JAKMIP2, PLCH1, SPATA6, ADH5, MOCS1, AMZ2P1, RPL35AP23, FNBP1L, SPATA31F2P, SSB, CEP152, FAM162B, FLRT3, CTC-507E2.2, PYGO1, TMCO2, NSUN7, RP11-311P8.2, RP11-266L9.3, EPB41L4A, NUDT10, SYNPO2
